# Mitochondrial complex i - testis-specific variant (MCI-T)

Organism: Drosophila melanogaster
Source: FlyBase gene groups

Members (45):
- CG40472 (uncharacterized protein)
- mt:ND1 (mitochondrial NADH-ubiquinone oxidoreductase chain 1)
- mt:ND2 (mitochondrial NADH-ubiquinone oxidoreductase chain 2)
- mt:ND3 (mitochondrial NADH-ubiquinone oxidoreductase chain 3)
- mt:ND4 (mitochondrial NADH-ubiquinone oxidoreductase chain 4)
- mt:ND4L (mitochondrial NADH-ubiquinone oxidoreductase chain 4L)
- mt:ND5 (mitochondrial NADH-ubiquinone oxidoreductase chain 5)
- mt:ND6 (mitochondrial NADH-ubiquinone oxidoreductase chain 6)
- ND-13A (NADH dehydrogenase (ubiquinone) 13 kDa A subunit)
- ND-13B (NADH dehydrogenase (ubiquinone) 13 kDa B subunit)
- ND-15 (NADH dehydrogenase (ubiquinone) 15 kDa subunit)
- ND-18 (NADH dehydrogenase (ubiquinone) 18 kDa subunit)
- ND-19 (NADH dehydrogenase (ubiquinone) 19 kDa subunit)
- ND-20L (NADH dehydrogenase (ubiquinone) 20 kDa subunit-like)
- ND-23 (NADH dehydrogenase (ubiquinone) 23 kDa subunit)
- ND-24L (NADH dehydrogenase (ubiquinone) 24 kDa subunit-like)
- ND-30 (NADH dehydrogenase (ubiquinone) 30 kDa subunit)
- ND-39 (NADH dehydrogenase (ubiquinone) 39 kDa subunit)
- ND-42 (NADH dehydrogenase (ubiquinone) 42 kDa subunit)
- ND-49L (NADH dehydrogenase (ubiquinone) 49 kDa subunit-like)
- ND-51L1 (NADH dehydrogenase (ubiquinone) 51 kDa subunit-like 1)
- ND-51L2 (NADH dehydrogenase (ubiquinone) 51 kDa subunit-like 2)
- ND-75 (NADH dehydrogenase (ubiquinone) 75 kDa subunit)
- ND-ACP (NADH dehydrogenase (ubiquinone) acyl carrier protein)
- ND-AGGG (NADH dehydrogenase (ubiquinone) AGGG subunit)
- ND-ASHI (NADH dehydrogenase (ubiquinone) ASHI subunit)
- ND-B12 (NADH dehydrogenase (ubiquinone) B12 subunit)
- ND-B14 (NADH dehydrogenase (ubiquinone) B14 subunit)
- ND-B14.5AL (NADH dehydrogenase (ubiquinone) B14.5 A subunit-like)
- ND-B14.5B (NADH dehydrogenase (ubiquinone) B14.5 B subunit)
- ND-B14.7 (NADH dehydrogenase (ubiquinone) B14.7 subunit)
- ND-B15 (NADH dehydrogenase (ubiquinone) B15 subunit)
- ND-B16.6 (NADH dehydrogenase (ubiquinone) B16.6 subunit)
- ND-B17 (NADH dehydrogenase (ubiquinone) B17 subunit)
- ND-B17.2 (NADH dehydrogenase (ubiquinone) B17.2 subunit)
- ND-B18 (NADH dehydrogenase (ubiquinone) B18 subunit)
- ND-B22 (NADH dehydrogenase (ubiquinone) B22 subunit)
- ND-B8 (NADH dehydrogenase (ubiquinone) B8 subunit)
- ND-MNLL (NADH dehydrogenase (ubiquinone) MNLL subunit)
- ND-MWFE (NADH dehydrogenase (ubiquinone) MWFE subunit)
- ND-PDSW (NADH dehydrogenase (ubiquinone) PDSW subunit)
- ND-SGDH (NADH dehydrogenase (ubiquinone) SGDH subunit)
- NdufA3 (NADH:ubiquinone oxidoreductase subunit A3)
- NdufV3 (NADH:ubiquinone oxidoreductase subunit V3)
- NP15.6 (NP15.6)

Identifier: FBgg0001837
Parent terms: subgroup of Mitochondrial oxphos complex variants (OXPHOS-V)
